Organism: Homo sapiens
Source: Enrichr library Rummagene transcription factors
Set type: gene sets mined from supplementary tables of open-access papers
Resource: https://rummagene.com/

Genes (13):
- ADH7 (alcohol dehydrogenase 7 (class IV), mu or sigma polypeptide)
- CD14 (CD14 molecule)
- CES4A (carboxylesterase 4A)
- CRYBB3 (crystallin beta B3)
- CXCL1 (C-X-C motif chemokine ligand 1)
- CXCL2 (C-X-C motif chemokine ligand 2)
- CXCL3 (C-X-C motif chemokine ligand 3)
- CXCL9 (C-X-C motif chemokine ligand 9)
- LCN2 (lipocalin 2)
- S100A8 (S100 calcium binding protein A8)
- S100A9 (S100 calcium binding protein A9)
- SAA1 (serum amyloid A1)
- SAA2 (serum amyloid A2)

Set: PMC6491424-41598 2019 Article 43248.nxml--PCN LPS Vs CO LPS IRF6
Study: PMC6491424
